microRNA set: UCCUCUG
Species: Homo sapiens
Database: miEAA, miRBase Seed family mature

microRNAs (1):
hsa-miR-6780a-3p
